Organism: Saccharomyces cerevisiae S288C
Source: Saccharomyces Genome Database phenotype annotations

Genes whose perturbation gives this phenotype (1):
- ATR2 (Atr2p): overexpression, classical genetics, decreased intracellular accumulation of boron PMID:21621519

Phenotype: chemical compound accumulation: decreased (boric acid)
Parent terms: is a chemical compound accumulation: decreased
